Compounds and their targets, DGIdb
Organism: Homo sapiens
Each line gives the genes, then the name.

DRD2 (TTD) -> Ibopamine hci
DRD2 (TTD) -> Ropinirole subdermal implant
DRD2 (TTD) -> (-)-3PPP, Maryland
DRD2 (TTD) -> DOCARPAMINE
DRD2 (TTD) -> APD-403
DRD2 (TTD) -> RBP-7000
DRD2 (TTD) -> Bis(olanzapine) pamoate monohydrate
DRD2 (TTD) -> Benzo[d]oxazol-2(3H)-one derivative 2
DRD2 (TTD) -> Benzo[d]oxazol-2(3H)-one derivative 3
DRD2 (TTD) -> CARMOXIROLE
DRD2 (TTD) -> Lu AF35700
DRD2 (TTD) -> BL-1020
DRD2 (TTD) -> P2B-001
DRD2 (TTD) -> DOPEXAMINE
DRD2 (TTD) -> DIHYDROERGOTOXINE
DRD2 (TTD) -> Lu-AE04621
DRD2 (TTD) -> Benzo[d]oxazol-2(3H)-one derivative 1
DRD2 (TTD) -> CQA 206-291
DRD2 (TTD); CYP2D6 (DTC); CYP1A2 (DTC) -> PIPERACETAZINE
DRD2 (TTD); DRD1 (TTD) -> PHENYLTOLOXAMINE
DRD2 (TTD); HTR1A (TTD) -> MAZAPERTINE SUCCINATE
DRD2 (TTD); SLC6A4 (TTD) -> CLR-3001
DRD2 (TdgClinicalTrial) -> APLINDORE
DRD2 (agonist; ChEMBL) -> PF-00217830
DRD2 (agonist; ChEMBL, GuideToPharmacology, TTD) -> SUMANIROLE
DRD2 (agonist; ChEMBL, TTD) -> QUINAGOLIDE
DRD2 (agonist; ChEMBL, TTD) -> APLINDORE FUMARATE
DRD2 (agonist; GuideToPharmacology) -> UNC0006
DRD2 (agonist; GuideToPharmacology) -> MLS1547
DRD2 (agonist; GuideToPharmacology) -> UNC9975
DRD2 (agonist; GuideToPharmacology) -> UNC9994
DRD2 (agonist; GuideToPharmacology); DRD3 (agonist; GuideToPharmacology) -> 7-TRANS-OH-PIPAT
DRD2 (inhibitor; ChEMBL) -> FLUPHENAZINE ENANTHATE
DRD2 (inhibitor; ChEMBL) -> ALIZAPRIDE
DRD2 (inhibitor; ChEMBL) -> BROMOPRIDE
DRD2 (inhibitor; ChEMBL) -> REMOXIPRIDE HYDROCHLORIDE
DRD2 (inhibitor; ChEMBL) -> FLUPHENAZINE DECANOATE
DRD2 (inhibitor; ChEMBL) -> VERALIPRIDE
DRD2 (inhibitor; ChEMBL) -> ACETOPHENAZINE MALEATE
DRD2 (inhibitor; ChEMBL) -> THIETHYLPERAZINE MALEATE
